# ZNF138 (zinc finger protein 138)

Organism: Homo sapiens
Source: ChEA3 tissue library, retina
Content: genes co-expressed with the factor in samples of this tissue

Co-expressed genes (300):
N4BP2, OSGEPL1, THAP9, ZMYM2, ZNF678, MATR3, PTBP2, TADA1, CAND1, MTF2, LCORL, TMEM170B, SPAST, PLCL2, CCNT2, ARL5B, WDR33, ZSCAN12, ZNF141, MED7, NFXL1, ZSCAN23, THUMPD2, PMS1, RFX3,
RBM12B, KLHL23, YAE1, CASD1, SMARCAD1, NAA16, IQCB1, PHF14, ZBED8L, STXBP5L, PDIK1L, CPSF6, AKT3, ZNF197, CDH12P2, DCP2, ZBTB10, ZBED8, KIAA1958, WDR35, TTC21B, NSUN6, FAM184A, AC125232.1, RASGEF1B,
ZNF454, CCT6A2P, WDCP, ODR4, MIOS, PCDHA3, NT5C3A, SP3, MRPS31, PHIP, ZNF184, ZNF680, CCDC138, FASTKD1, KBTBD6, CD207, SNAPC3, CNTRL, SEPSECS, NUP54, CREB1, PAPOLG, NDUFAF7, CHD1, ZNF721,
ZNF214, HSF2, EFCAB7, ZBTB18, TOP2B, ZNF670, MAP4K3, FZD3, AASDH, SAMTOR, CRBN, METTL14, ARMC8, RAB39A, DEUP1, ZSCAN16, ZNF189, RBBP4, ZNF10, LCOR, DHX9, ATF7IP, SLCO5A1, GLCCI1, U2SURP,
PGAP1, ZBTB26, EIF3EP1, RP4-777O23.3, ZNF638, BEND4, MIER3, RP11-213G2.3, CEP85L, ACVR2B, RCOR3, PHOSPHO2, SMARCA5, HNRNPLL, ERCC8, SECISBP2, GCFC2, MTCL3, PSPC1, C9orf72, CENPC, DHX15, MTX3, CHD7, ADGRB3,
ZFP37, PURG, EPC2, ZKSCAN7, ZBTB41, DHX36, ZNF879, CRACD, ZNF518A, BCLAF1, AASDHPPT, TRAPPC11, TRIM13, ZNF33B, FAM117B, CCT6A3P, LARP1B, GUCY1A2, KIAA1586, SF3B1, NVL, CSRNP3, SLC10A4, TRIM24, FUBP1,
NUP133, USPL1, ZNF502, TRIM33, ZNF655, RASA1, XRCC5, STAG1, PUM2, ALG10, ANKRD18EP, ZNF354C, CREB3L4, ZNF107, ACVR2A, LRRC40, TAS2R14, SRSF12, ZNF669, STOX2, DCAF16, RIF1, ELMOD2, SP4, AMER2,
GTF2I, FOXN2, ZFP62, ZNF484, CNOT7, HADHAP1, LONRF1, TRAPPC13, ZNF84, TNKS, TRDMT1, ZNF292, ETNK1, AC006042.8, UBR5, ZNF644, DPY19L2, ITGB3BP, PCM1, PBRM1, RP4-635E18.9, PHF20L1, RASA4CP, HNRNPU, KCNA3,
RSBN1, CEP57, CXXC4, NSD3, AC092835.2, MEIS1, ZCCHC10, RP3-403A15.5, BCL11A, PPIEL, NRARP, GPHRB, TPR, ZNF718, KMT5B, BTAF1, ZNF322, ANKRD31, COP1, GADD45G, SRPK2, PCDHA8, MLLT10, RP11-611L7.2, TRMT13,
CCNJ, CEP290, RBAK, NR2C2, GRIP1, FUT9, CYP7B1, ZNF654, ANKRD20A2P, ZNF572, CCDC60, CEP97, CETN3, ZNF704, PIBF1, EMSY, ZNF140, CTAGE3P, MACO1, WRN, NRCAM, PANK3, ZNF3, ATM, ZNF608,
PIGF, KANSL2, PCDHB3, MSH2, GTF3C3, IMMP1L, SLC38A9, AC011290.5, SUV39H2, ZFYVE16, PRTFDC1, CLHC1, SLC16A9, TAS2R20, TTC23L, ANKRD26, PCF11, MAPK8, INTS8, CBR4, YEATS4, ANKRD49, ZNF732, PPWD1, RNF2,
LZTFL1, GPR19, REPS1, PDE7A, HES6, CAMSAP2, TTLL7, SRSF10, RP11-33B1.1, GUF1, ING3, LRRC70, CNOT6L, SASS6, TTC32, ZFP69, NAA35, MPHOSPH9, CEP295, MASP2, SHLD3, JMY, TET1, MRPS31P4, TAF1A
